microRNA set: GAGGAGA
Species: Homo sapiens
Database: miEAA, miRBase Seed family mature

microRNAs (2):
- hsa-miR-3150b-3p
- hsa-miR-4784
